Organism: Mus musculus (genes given as human orthologs)
Source: ChEA3, literature ChIP-seq library
Content: genes bound by the factor in one published ChIP-seq study

Putative targets (1704):
AAAS, AASDH, ABCB9, ABCC10, ABCF2, ABHD1, ABHD11, ABI1, ABI2, ACAA2, ACADVL, ACAP2, ACAT1, ACCS, ACKR1, ACOT7, ACP2, ACP6, ACTR1B, ACY1, ACYP2, ADAM17, ADAT1, ADCY6, ADCY7,
ADD1, ADGRE4P, ADGRG1, ADGRG7, ADNP, ADORA3, ADPGK, ADSL, ADSS2, AEN, AFF3, AGMO, AGPAT4, AHCYL2, AHI1, AIM2, AK2, AKAP9, AKR1B10, ALDH3A2, ALDH7A1, ALDOA, ALG14, ALKBH3, ALKBH6,
ALOX5AP, AMER1, AMIGO3, AMN1, AMPD2, AMZ2, ANAPC4, ANAPC5, ANGEL2, ANKHD1, ANKRD16, ANKRD37, ANKRD44, ANKRD54, ANO6, ANP32E, ANXA7, AP1AR, AP1G2, AP1M1, AP2M1, AP3S1, APH1A, APLF, ARAP1,
ARAP3, ARF4, ARFIP2, ARHGAP11A, ARHGAP15, ARHGAP25, ARHGAP27, ARHGAP30, ARHGAP9, ARHGDIA, ARHGDIB, ARHGEF2, ARID4A, ARIH2, ARL13B, ARL15, ARL16, ARL3, ARL6IP1, ARMC7, ARPC2, ARPC5, ARPC5L, ARPP19, ARSK,
ASXL2, ATAD2, ATF2, ATF4, ATF6, ATG16L1, ATG5, ATIC, ATOX1, ATP13A1, ATP1A1, ATP1B3, ATP23, ATP2A3, ATP2C1, ATP5F1C, ATP5MC3, ATP5MK, ATP6V1H, ATP8A1, ATP8B2, ATP8B4, ATP9B, ATRX, ATXN7L2,
ATXN7L3B, AUP1, B9D2, BAG6, BAMBI, BANF1, BAZ1A, BAZ1B, BBS4, BBS9, BCAP31, BCAS3, BCDIN3D, BCL10, BCL2L1, BCS1L, BIRC3, BIRC5, BIRC6, BMS1, BNIP3L, BOD1L1, BRAT1, BRD4, BRMS1L,
BSDC1, BST1, BTBD2, BTD, BTG1, BTK, BTRC, BUB3, C12orf57, C1QC, C1QTNF1, C3AR1, C5AR2, CABIN1, CACYBP, CAGE1, CALCRL, CALM2, CAMK1D, CAMK2A, CANT1, CANX, CAPN1, CAPN10, CAPZA2,
CARD6, CARS1, CASP8, CASP8AP2, CASS4, CBFA2T3, CBFB, CBLB, CBLL1, CBX8, CCDC124, CCDC15, CCDC28B, CCDC51, CCDC88B, CCM2, CCNB2, CCND3, CCNG1, CCNT1, CCNT2, CCNYL1, CCR7, CCT6B, CCZ1,
CD151, CD200R1, CD300LF, CD37, CD53, CD68, CD72, CD82, CDC16, CDC25A, CDC26, CDC50A, CDC5L, CDCA4, CDCA7, CDHR4, CDK19, CDK5RAP3, CDK8, CDKN2A, CDKN2AIP, CEBPB, CENPA, CENPF, CEP112,
CEP152, CEP164, CEP350, CEP41, CEP70, CEP78, CEP83, CEP89, CERCAM, CFAP20, CFL1, CFLAR, CGGBP1, CHCHD2, CHD2, CHID1, CHKB, CHMP1B, CHMP5, CHPF2, CHUK, CHURC1, CIAO2B, CIDEA, CIRBP,
CIZ1, CKAP2L, CKS1B, CKS2, CLASRP, CLCC1, CLCN6, CLDND1, CLEC10A, CLIP2, CLK2, CLNS1A, CLPP, CLSTN3, CLTB, CLTC, CMAS, CMTM3, CMTR2, CNIH1, CNOT10, CNOT3, CNR2, CNRIP1, CNST,
CNTD1, CNTRL, COG1, COG2, COG8, COMMD10, COMMD2, COMMD6, COMMD8, COMT, COPB1, COPS3, COPS7A, COPS9, COQ6, CORO1B, COTL1, COX10, COX16, COX17, COX18, COX5B, COX6A1, COX7A1, COX7A2L,
CPEB2, CPPED1, CPSF3, CRADD, CREG1, CRLF3, CRTC2, CSF2RB, CSF2RBP1, CSNK1A1, CSNK1D, CSNK1G3, CST3, CST7, CSTF2T, CTBS, CTDNEP1, CTDSP2, CTNND1, CTSE, CTSS, CTSZ, CTU1, CUEDC2, CWC22,
CWF19L1, CXCL10, CYB5A, CYB5R1, CYB5R3, CYBA, CYTH4, DAAM1, DAPP1, DARS1, DAXX, DAZAP1, DBNL, DBP, DCAF12, DCP1A, DCTD, DCTN4, DCTN6, DCTPP1, DCUN1D1, DDX1, DDX10, DDX20, DDX24,
DDX39B, DDX46, DDX52, DDX55, DEF6, DENND1C, DENND2B, DENND4A, DENND6B, DEPDC1B, DEPDC5, DFFA, DGKZ, DGUOK, DHPS, DHRS11, DHX33, DHX38, DHX8, DLG4, DNAAF4, DNAAF5, DNAH1, DNAJB4, DNAJB9,
DNAJC10, DNAJC11, DNAJC13, DNAJC2, DNAJC25, DNAJC5, DNAJC9, DNTTIP2, DOCK2, DOHH, DOK2, DOK3, DOK4, DPH1, DPH2, DPH7, DPP3, DPY19L3, DR1, DRC8, DRC9, DTL, DTWD1, DTWD2, DTYMK,
DUS3L, DUSP11, DUSP6, DYNC1I1, DYNC2I2, DYNLT2B, DYNLT4, DYRK3, E2F4, EAF2, EAPP, EDEM1, EEF1B2, EEF1G, EFHD2, EHD3, EIF2AK3, EIF2D, EIF2S1, EIF3A, EIF3C, EIF3D, EIF3J, EIF3L, EIF3M,
EIF4E2, EIF4EBP2, EIF4ENIF1, EIF5, ELK4, ELOB, ELOC, ELOVL5, ELOVL6, ELP3, EMILIN2, EMP3, ENG, ENKUR, ENTR1, ENY2, EPS15, ERGIC2, ERI1, ERLIN1, ERLIN2, ESRP2, ESRRA, ETF1, ETFRF1,
ETS2, EVI2B, EXD2, EXOC2, EXOC3, EXOC7, EXOSC3, EXOSC4, EXOSC6, FADS2, FAF1, FAM110A, FAM114A2, FAM120B, FAM131A, FAM151B, FAM169A, FAM174A, FAM32A, FAM53A, FANCB, FANCC, FANCI, FARSA, FASTKD4,
FBRSL1, FBXL12, FBXL6, FBXL9P, FBXO28, FBXO42, FBXO45, FBXO46, FBXO48, FBXW4, FBXW7, FCGR2B, FDXR, FEM1A, FFAR4, FGD2, FHL3, FIBP, FIP1L1, FLI1, FLOT1, FLVCR1, FMNL1, FN3KRP, FNBP4,
FNTA, FOS, FOXO3, FRAT1, FRG1, FRMD4A, FRRS1, FRS3, FUS, FUZ, FXR2, FXYD4, FYRD1, FZD5, G2E3, G3BP1, G6PC3, GABARAP, GABARAPL2, GABPA, GABPB1, GABPB2, GADD45B, GALC, GALK1,
GALNT10, GALNT15, GALNT4, GAN, GAPDH, GAR1, GBA1, GCC2, GCDH, GCK, GCNT4, GEMIN6, GET4, GFI1B, GFM1, GFPT1, GGA1, GINS3, GINS4, GIPR, GLA, GLG1, GLS, GLTP, GM2A,
GMDS, GMEB2, GMFB, GMFG, GMNN, GMPPA, GNA14, GNAI3, GNB2, GNG2, GNG7, GNGT2, GOLGA3, GOLIM4, GOLPH3L, GORASP2, GOT1L1, GOT2, GP1BA, GP5, GPAA1, GPATCH4, GPBP1, GPD2, GPN2,
GPR160, GPS2, GPSM3, GRAMD1A, GRHPR, GRPEL1, GRPEL2, GSDMD, GSK3B, GSPT1, GSTM4, GSTO2, GTF2H1, GTF3A, GTF3C1, GTPBP2, GTPBP4, GUSB, H2BC15, H2BP2, H3C6, H4C16, H4C4, H4C9, H6PD,
HACD3, HACE1, HARS2, HAT1, HAVCR2, HAX1, HCST, HDAC1, HDAC10, HDDC2, HDDC3, HELQ, HEMGN, HERC2, HERC4, HERPUD2, HEXIM1, HGH1, HIBCH, HIGD1B, HIPK1, HJURP, HK1, HLTF, HM13,
HMGB2, HMGCL, HMGCR, HMGN2, HMOX2, HNRNPAB, HNRNPF, HNRNPUL1, HOMER3, HP1BP3, HPS6, HPSE2, HSCB, HSD17B6, HSPA4, HSPH1, ICAM2, ICE2, ID1, ID3, IDH3A, IDH3B, IDH3G, IDUA, IER2,
IER3, IFFO2, IFI35, IFIT2, IFT52, IFT81, IGFBP4, IKBKB, IL12RB2, IL17D, IL6, IL7, IMMP2L, IMPA2, IMPACT, INCENP, ING4, INPP4A, INPP5D, INPP5F, INPP5K, IPO7, IPO8, IPPK, IQGAP2,
IRAG2, IRAK1, IRAK2, IRF2, IRGC, ISCA1, ITFG1, ITGA2B, ITGAL, ITGAV, ITGB2, ITGB7, ITM2A, ITPKB, ITPR1, ITPR2, ITPRID2, ITPRIPL1, ITPRIPL2, JAK1, JUNB, KASH5, KBTBD8, KCNE3, KCNG4,
KCNK6, KDELR2, KDM4C, KDM5A, KDM6B, KIF16B, KIF17, KIF18B, KIF20B, KIF23, KIF3B, KIF5B, KIFC1, KISS1R, KLHDC1, KLHDC4, KLHDC8B, KLHL20, KLHL22, KLHL23, KLHL27, KLHL28, KLHL36, KLHL42, KLHL6,
KMO, KMT5C, KPNA4, KRR1, KTI12, KYAT1, LAIR1, LAMTOR5, LAPTM5, LARS1, LCK, LCP2, LDB1, LEPROTL1, LETM1, LILRA6, LIMK2, LIMS1, LIN37, LIN7C, LIPE, LMAN2, LMBR1L, LMBRD2, LMNA,
LONP2, LPAR5, LPIN3, LRCH4, LRP10, LRRC25, LRRC28, LRRC46, LRRK1, LRTOMT, LSM2, LSP1, LST1, LTB4R, LTN1, LUC7L, LY6E, LY96, LYAR, LYL1, LYN, LYPD2, LYPLA1, LYPLA2, LYRM2,
LYRM7, LZTS1, M6PR, MAD2L1, MADD, MAEA, MAFK, MAK16, MALT1, MAML1, MAN1B1, MAN2B2, MANBA, MAP2K1, MAP3K3, MAP3K7, MAP4K2, MAPK1IP1L, MAPKAPK2, MARK4, MAST3, MATR3, MAX, MBD1, MBD6,
MBOAT2, MCL1, MCUR1, MDH1B, MDN1, MDP1, MED14, MED15, MED30, MED7, MEF2A, MEGF8, METAP1, METRNL, METTL16, METTL27, METTL2A, METTL3, METTL5, METTL9, MGAT1, MGAT2, MICU1, MINDY3, MINPP1,
MIS18BP1, MKI67, MKS1, MKX, MMD, MOB1A, MOB1B, MOB3B, MOB3C, MOSPD3, MOV10, MPDU1, MPHOSPH8, MPO, MPP2, MPPE1, MRPL12, MRPL18, MRPL28, MRPL44, MRPL49, MRPL52, MRPL58, MRPS14, MRPS16,
MRPS17, MRPS18A, MRPS26, MRPS33, MRPS35, MRPS6, MRTO4, MSH6, MSL2, MSTO1, MTERF3, MTHFD1L, MTMR14, MTMR4, MTMR6, MTOR, MTPAP, MTPN, MTRF1L, MTTP, MUL1, MUTYH, MYC, MYG1, MYO1F,
N4BP2, NAA60, NAB2, NACA, NADK, NAIF1, NAPG, NARF, NARS1, NARS2, NCBP1, NCEH1, NCF2, NCK1, NCKAP1L, NCKAP5L, NCLN, NCOA4, NDST2, NDUFA9, NDUFB5, NDUFB9, NDUFS2, NDUFS4, NDUFS8,
NDUFV1, NECAP2, NEDD4, NEDD8, NEK1, NEK11, NEK4, NELFA, NELFB, NEMP2, NENF, NFATC3, NFKB1, NFU1, NFYA, NIPAL3, NLGN2, NLRP10, NME1, NME3, NME7, NMNAT3, NMT2, NOC3L, NOC4L,
NOCT, NOL12, NOL6, NOLC1, NOP10, NOP14, NOP2, NOP56, NPM3, NR1D2, NR1I3, NR2C2, NRAS, NRDC, NRF1, NRROS, NSA2, NSD3, NSRP1, NSUN3, NT5C3A, NT5DC1, NT5M, NUB1, NUDCD1,
NUDT21, NUFIP2, NUP107, NUP155, NUP205, NUP214, NUP54, NUP88, NUP98, NWD1, NXT1, OAF, OAS3, OBI1, OCIAD1, OGFR, OMA1, OPTN, ORAI3, ORC3, ORC4, ORC6, ORMDL1, OSBPL2, OSBPL9,
OSGIN1, OSM, OTUB1, P2RY14, PACC1, PALB2, PAQR7, PARL, PARM1, PARP10, PARS2, PBX2, PCBP1, PCDH1, PCK2, PCNA, PCNP, PCOLCE, PCYT1A, PDCD2, PDCD4, PDCD7, PDCL, PDCL3, PDE12,
PDHB, PDIA3, PDSS1, PEF1, PELI1, PER2, PES1, PEX10, PEX12, PEX13, PEX7, PF4, PFDN5, PFKM, PFN1, PGAM1, PGAP3, PGAP6, PGGHG, PHACTR2, PHACTR4, PHAX, PHB2, PHF14, PHF23,
PHLDA2, PHRF1, PHTF1, PIAS1, PIGB, PIGF, PIGG, PIGT, PIH1D2, PIK3C3, PIK3CD, PIK3CG, PIK3IP1, PIK3R5, PIM3, PIN1, PITPNC1, PITPNM1, PKD1, PKLR, PKN1, PLA2G1B, PLA2G4A, PLA2G6, PLAT,
PLD4, PLEC, PLEK, PLEKHG1, PLEKHM1, PLOD3, PLPBP, PLPP5, PLPP6, PLSCR1, PLSCR3, PLVAP, PML, PNKD, PNRC2, POGLUT1, POGZ, POLD1, POLD3, POLD4, POLDIP2, POLG, POLH, POLI, POLK,
POLM, POLR1E, POLR2A, POLR2B, POLR2G, POLR3B, POLR3D, POLR3E, POLR3GL, POMGNT1, POP7, POPDC2, PPAN, PPIE, PPIL3, PPIP5K2, PPP1R12C, PPP1R13L, PPP1R14B, PPP2CA, PPP2R3C, PPP2R5A, PPP2R5C, PPP3R1, PPP4C,
PPP4R3B, PPRC1, PRCC, PRDX5, PRELID2, PRELID3B, PREP, PRG2, PRIM2, PRKAB1, PRKAG1, PRKCSH, PRKD2, PRMT7, PROS1, PRPF18, PRPF31, PRPF38B, PRR13, PRRG1, PRTN3, PSAP, PSAT1, PSEN1, PSMA4,
PSMA5, PSMB3, PSMB4, PSMD12, PSMD14, PSMD3, PSMD4, PSMD8, PSMG4, PTDSS1, PTGER4, PTGES2, PTGIR, PTGR2, PTGS1, PTK2B, PTP4A3, PTPN1, PTPN2, PTPN4, PTPN6, PTPRCAP, PUS1, QDPR, RAB20,
RAB21, RAB27A, RAB29, RAB2B, RAB32, RAB4B, RAB5A, RAB6A, RABEP2, RAD1, RAD17, RAD21, RAD50, RAD51, RAD54B, RAE1, RALB, RAMAC, RAMP1, RANBP2, RANGAP1, RAPGEF3, RARA, RARS1, RASA3,
RASAL1, RASAL2, RASGRP4, RASSF7, RBFA, RBL1, RBM25, RBM27, RBM34, RBM6, RC3H1, RCL1, RER1, REXO4, RFC1, RFC2, RFTN1, RFX1, RFXANK, RGS1, RGS10, RGS12, RGS14, RGS18, RHBDD1,
RHD, RHOG, RHOT2, RIC8B, RINL, RINT1, RIOK3, RIPOR1, RMND1, RNASE12, RNASE6, RND1, RNF126, RNF13, RNF135, RNF144B, RNF185, RNF20, RNF214, RNF4, RNF41, RNF5, RNGTT, RNH1, RNMT,
ROCK1, RPAP1, RPL10, RPL13, RPL13A, RPL14, RPL17, RPL18A, RPL21, RPL23, RPL27, RPL27A, RPL28, RPL30, RPL31, RPL32, RPL35, RPL36A, RPL38, RPL6, RPL7L1, RPL8, RPN2, RPS11, RPS12,
RPS14, RPS15, RPS16, RPS19, RPS19BP1, RPS21, RPS26, RPS27, RPS27A, RPS3, RPS3A, RPS6, RPS6KA3, RPS6KA4, RPS8, RPUSD2, RRAD, RRM2B, RRP12, RRP36, RRP7A, RSBN1, RSL24D1, RSPRY1, RSU1,
RTEL1, RTTN, RUFY1, RUNX1, RWDD1, RWDD2B, RWDD3, S100A4, SAMD10, SAMSN1, SAP30L, SAPCD1, SAXO2, SBNO1, SBNO2, SCAF4, SCAF8, SCAMP3, SCAP, SCGN, SCO2, SCP2, SDCCAG8, SEC11A, SEC11C,
SEC23B, SEC23IP, SEC24C, SEC31A, SEC61A1, SEC63, SELENOK, SEMA6B, SENP5, SERBP1, SERINC1, SERINC3, SERINC4, SERINC5, SERTAD2, SETD4, SETD7, SF1, SF3A1, SF3A3, SF3B1, SF3B5, SFPQ, SFT2D1, SGK1,
SH2B1, SH2B3, SH3BP2, SH3BP5, SH3TC1, SHISA5, SLA, SLAMF6, SLC11A2, SLC16A13, SLC19A1, SLC22A15, SLC24A5, SLC25A13, SLC25A16, SLC25A19, SLC25A32, SLC25A34, SLC25A39, SLC25A5, SLC26A1, SLC26A2, SLC29A1, SLC29A2, SLC2A3,
SLC2A9, SLC31A1, SLC33A1, SLC35A5, SLC35B2, SLC35B3, SLC38A1, SLC38A10, SLC38A9, SLC39A11, SLC39A6, SLC39A8, SLC3A2, SLC41A3, SLC43A1, SLC43A3, SLC45A4, SLC4A1AP, SLC5A3, SLC66A2, SLC75A1, SLC9A1, SLF2, SLX1B, SMAD2,
SMARCB1, SMARCD2, SMC2, SMCHD1, SMCR8, SMIM11, SMPD1, SMU1, SMUG1, SNAPC5, SNAPIN, SNRNP48, SNRPA, SNRPC, SNRPD3, SNRPE, SNX1, SNX30, SOWAHC, SP3, SPAG1, SPAG5, SPAG8, SPATA24, SPATS1,
SPG7, SPHK1, SPHK2, SPIRE1, SPN, SPNS3, SPR, SPRED2, SPTLC2, SPTY2D1, SRA1, SRD5A3, SRF, SRFBP1, SRPK1, SRPRA, SRRT, SRSF10, SRSF3, SRSF4, SRSF7, SSBP1, SSR2, SSU72, STAM2,
STAP1, STAP2, STARD3, STC2, STEAP3, STK11IP, STK16, STK38L, STK4, STK40, STN1, STRADA, STRADB, STRN, STT3B, STUB1, STX16, STX2, STX5, SUCLG1, SUMO1, SURF1, SURF2, SYCE2, SYF2,
SYNCRIP, SYNJ1, SZT2, TAC4, TAF10, TAF13, TAF1C, TAF5, TAGAP, TAOK2, TAOK3, TAPBP, TAPBPL, TARS2, TASP1, TAX1BP1, TBC1D10B, TBC1D14, TBC1D22A, TBC1D24, TBC1D31, TBCC, TBCD, TBCE, TBKBP1,
TBL1XR1, TBL3, TBPL1, TCERG1, TCF25, TCF3, TDG, TDP2, TEC, TECPR2, TEF, TELO2, TENT4B, TENT5D, TERF1, TESK2, TFAM, TFG, TFIP11, TGIF2, TGOLN2, TGS1, THAP1, THG1L, THOC2,
THOC5, THOP1, THRAP3, THUMPD3, TIAL1, TIAM1, TICAM1, TICAM2, TIFA, TIGD2, TIMELESS, TIMM10, TIMM13, TIMM23, TLN1, TLR9, TM2D1, TM4SF5, TM9SF1, TMBIM6, TMCC3, TMCO6, TMEM109, TMEM123, TMEM14C,
TMEM150B, TMEM161B, TMEM167A, TMEM167B, TMEM179B, TMEM184C, TMEM203, TMEM221, TMEM223, TMEM278, TMEM39B, TMEM40, TMEM42, TMPO, TMX1, TNFAIP2, TNFAIP3, TNFAIP8, TNFRSF18, TNKS, TNNI2, TNPO3, TNRC6C, TOMM40L, TOMM6,
TOMM70, TONSL, TOP3B, TOR1AIP2, TPH2, TPP2, TPR, TRADD, TRAF3, TRAF3IP3, TRAF7, TRAM1, TRAM2, TRAPPC4, TRAPPC9, TRDMT1, TRIM16, TRIM35, TRIM56, TRIOBP, TRIP12, TRIP4, TRMT10B, TRMT10C, TRMT11,
TRNT1, TRUB1, TSGA10, TSPAN32, TSSC4, TSSK6, TTC1, TTC12, TTC38, TUSC2, TUT1, TUT7, TXN2, TXNDC2, TXNL1, TYK2, TYROBP, TYW1, UAP1, UBA6, UBAP1, UBAP2L, UBE2E1, UBE2F, UBE2G1,
UBE2M, UBE2S, UBN2, UBP1, UBXN1, UBXN4, UBXN6, UCP2, UFC1, UFM1, UFSP1, UGGT1, UNC45A, UNC50, UNC93B1, UPF2, UQCC1, URB1, UROS, USE1, USP2, USP3, USP36, USP38, USPL1,
UTP18, UTP23, UVRAG, VAC14, VAMP1, VASP, VAV1, VCPIP1, VEGFB, VGLL4, VPS16, VPS18, VPS26C, VPS39, VPS4B, VPS52, VPS53, VRK1, VTI1B, WAS, WASF2, WBP1, WDR3, WDR37, WDR38,
WDR43, WDR45B, WDR55, WDR59, WDR70, WDR73, WDR75, WDR89, WDR90, WDSUB1, WHR1, WLS, WNK1, WWOX, XDH, XIAP, XRN2, YARS2, YIF1B, YIPF2, YJU2B, YTHDC2, YTHDF3, YWHAB, YWHAE,
YWHAZ, ZBTB22, ZBTB45, ZBTB9, ZC3H10, ZC3H18, ZC3H4, ZC3H8, ZC3HAV1, ZCRB1, ZDHHC5, ZER1, ZFP3, ZFP62, ZFP64, ZFPL1, ZFYVE1, ZGPAT, ZNF112, ZNF148, ZNF394, ZNG1A, ZNRD2, ZPBP, ZRANB2,
ZRSR2, ZSCAN12, ZSCAN20, ZSWIM6

Experiment (factor, PMID, method, cell type, species): SPI1 22790984 CHIPSEQ ERYTHROLEUKEMIA MOUSE
